microRNA set: GO0030214 hyaluronan catabolic process
Species: Homo sapiens
Database: miEAA, miRWalk GO mature

microRNAs (39):
- hsa-miR-1-3p
- hsa-miR-103a-3p
- hsa-miR-106b-5p
- hsa-miR-122-5p
- hsa-miR-124-3p
- hsa-miR-140-5p
- hsa-miR-155-5p
- hsa-miR-15b-5p
- hsa-miR-16-5p
- hsa-miR-186-5p
- hsa-miR-192-5p
- hsa-miR-199a-3p
- hsa-miR-21-5p
- hsa-miR-215-5p
- hsa-miR-216a-5p
- hsa-miR-24-3p
- hsa-miR-25-3p
- hsa-miR-26b-5p
- hsa-miR-30a-5p
- hsa-miR-32-5p
- hsa-miR-320a-3p
- hsa-mir-328
- hsa-miR-328-3p
- hsa-miR-330-3p
- hsa-miR-331-3p
- hsa-miR-34a-5p
- hsa-miR-373-3p
- hsa-miR-503-5p
- hsa-mir-520c
- hsa-miR-520c-3p
- hsa-miR-608
- hsa-miR-615-3p
- hsa-miR-633
- hsa-miR-708-5p
- hsa-miR-744-5p
- hsa-miR-760
- hsa-miR-92a-3p
- hsa-miR-93-3p
- hsa-miR-98-5p
